RNA Polymerase II Transcription Termination
Rattus norvegicus, Reactome, Enrichment Map gene sets

Identifier: 10183909
Note: members projected from human orthologs

Genes (61):
Alyref, Casc3, Cdc40, Chtop, Clp1, Cpsf1, Cpsf2, Cpsf3, Cpsf4, Cpsf6, Cpsf7, Cstf1, Cstf2, Cstf2t, Cstf3, Ddx39a, Ddx39b, Dhx38, Eif4a3, Fip1l1, Fyttd1, Lsm10, Lsm11, Magoh, Magohb,
Ncbp1, Ncbp2, Nudt21, Pabpn1, Papola, Pcf11, Poldip3, Rbm8a, Rnps1, Sarnp, Slbp, Slu7, Snrpb, Snrpd3, Snrpe, Snrpf, Snrpg, Srrm1, Srsf1, Srsf11, Srsf2, Srsf3, Srsf5, Srsf7, Srsf9,
Sympk, Thoc2, Thoc3, Thoc5, Thoc6, Thoc7, U2af1, U2af1l4, U2af2, Upf3b, Zfp473
